Organism: Homo sapiens
Source: Probes & Drugs

Targets (4):
- FABP1 (fatty acid binding protein 1): biochemical pActivity 5.57
- FABP4 (fatty acid binding protein 4): biochemical pActivity 5.2
- HSD17B13 (hydroxysteroid 17-beta dehydrogenase 13): biochemical pActivity 5.23
- NR1H4 (nuclear receptor subfamily 1 group H member 4): biochemical pActivity 6.84; cellular pActivity 6.31

Compound: ZLY28
